# GO0003333 amino acid transmembrane transport

Organism: Mus musculus
Source: miEAA, miRWalk GO mature

microRNAs (20):
mmu-miR-297a-5p mmu-miR-17-5p mmu-miR-15a-5p mmu-miR-30e-5p mmu-miR-181a-5p mmu-miR-541-5p mmu-miR-301b-3p mmu-miR-136-5p mmu-miR-19b-3p mmu-miR-340-5p mmu-miR-324-3p mmu-miR-9-5p mmu-miR-425-5p mmu-miR-7b-5p mmu-miR-149-5p mmu-miR-34b-5p mmu-miR-122-5p mmu-miR-26a-5p mmu-miR-124-3p mmu-miR-24-3p
